# immunodeficiency 51

Organism: Xenopus tropicalis
Source: Alliance of Genome Resources disease annotations
Evidence codes: IEA electronic annotation

A primary immunodeficiency disease characterized by onset of chronic mucocutaneous candidiasis in the first years of life and lack of cellular responses to stimulation with certain IL17 isoforms that has material basis in homozygous or compound heterozygous mutation in the IL17RA gene on chromosome 22q11.1.

Associated genes (1):
- il17ra (interleukin 17 receptor A): implicated via orthology, IEA based on IL17RA (Hsa)

Identifier: DOID:0111996
Synonyms: CANDF5; familial candidiasis 5; IMD51
Parent terms: is a autosomal recessive disease; is a chronic mucocutaneous candidiasis; is a primary immunodeficiency disease
